Organism: Xenopus tropicalis
Source: Gene Ontology annotations
Aspect: biological process
Evidence codes: IBA biological aspect of ancestor

Genes annotated directly: involved in, IBA (4):
- abhd1 (abhydrolase domain containing 1)
- abhd2 (abhydrolase domain containing 2)
- abhd3 (abhydrolase domain containing 3)
- acadm (acyl-CoA dehydrogenase medium chain)

GO term: medium-chain fatty acid catabolic process
The chemical reactions and pathways resulting in the breakdown of a medium-chain fatty acid. A medium-chain fatty acid has an aliphatic tail containing 6 to 12 carbons.
Identifier: GO:0051793
Synonyms: medium chain fatty acid catabolic process; medium chain fatty acid catabolism; medium-chain fatty acid breakdown; medium-chain fatty acid catabolism; medium-chain fatty acid degradation
Parent terms: is a fatty acid catabolic process; is a medium-chain fatty acid metabolic process
